Organism: Homo sapiens
Source: miEAA, MNDR precursor

microRNAs (5):
- hsa-mir-20a
- hsa-mir-1246
- hsa-mir-2392
- hsa-mir-3162
- hsa-mir-4484

microRNA set: Early-stage cervical squamous cell carcinoma
